Organism: Homo sapiens
Source: GTRD 20.06 (part 17 of 18)
Method: at least one ChIP-seq meta-cluster of the factor in the promoter, -1000 to +100 bp from the transcription start site

Bound genes, continued:
MIR1915HG, AC044873.1, AC006205.1, GJA3, FHIP2A, AL359711.2, LINC01968, ZNFX1, AC073869.5, CCDC73, SBF2-AS1, ENSG00000217539, RN7SL382P, GPAM, OR9G2P, SH2D3C, CYP2U1-AS1, TRAJ59, MYOF, CCT6B, CLN8, BSCL2, SAXO3, IGHJ6, ENSG00000225806,
TUBGCP6, ENSG00000258674, LOC105376654, ZNF570, ZNF341, RRH, AC009720.1, ENSG00000254512, AC009686.1, AL121890.2, IGHEP1, AC068790.3, VSIR, RNU1-64P, AJ239328.1, FTLP10, CYB561A3, ZNF550, BNIP3P47, ESR2, ENSG00000258816, ARRB1, TNKS2, ENSG00000236246, AP003469.3,
ENSG00000271849, ENSG00000239872, FAABTP, ENSG00000187481, AC091180.5, MRI1, LOC124901189, DNAAF3-AS1, EEF1DP8, AL133255.1, ARMS2, ACP1, AP001972.1, TCTN1, PCBP2P4, PRL, AFAP1L2, GABRE, SMARCC1, RNU6-1093P, RNU6-1157P, HEXIM1, AP002856.2, RPS23P3, AC091180.3,
NAT16, ENSG00000253666, AC243965.2, SPATA17-AS1, GXYLT2, SOWAHD, FOXRED2, ENSG00000246323, MTO1, KIF21B, MIR551B, THOC2, FPGS, AC106820.4, PSTPIP1, ENSG00000277828, ENSG00000280180, RUNDC1, DMAC2, AC108463.2, ATP6V0D1, ALDH3B2, RN7SKP56, TAS2R3, PLAGL1,
MET, TTC17, C8orf82, NR1I3, RNA5SP488, FLVCR2, RBBP8, AL512791.1, AP001178.3, ORC3, SIX1, DUSP29, SHISAL2B, AC025280.2, SCGB3A1, ENSG00000227994, ENSG00000241592, IMP3P2, SLC7A2, TBC1D3P1-DHX40P1, LYZL4, MIR6774, RN7SL564P, WDCP, ENSG00000225387,
RPS15P7, GSR, ENSG00000215369, UBFD1, ERP27, ENSG00000217085, ENSG00000234460, MIR1343, ENSG00000234001, RN7SL774P, IMMP2L, SZRD1, AC068722.2, LINC00567, OGFR-AS1, ENSG00000213985, AL355810.1, LINC02099, AL451164.1, ENSG00000213433, CCDC136, OR2AP1, CDH13-AS2, BECN1, ENSG00000256844,
ZNF33B, ENSG00000214534, AC091027.1, ENSG00000226825, ENSG00000227925, LINC00323, AL390786.1, ENSG00000226046, AL589935.1, AC002044.1, RNU7-61P, PHC2, RPL27AP5, ENSG00000225398, ENSG00000258205, MBOAT2, RPL23AP29, PLEK2, ENSG00000226801, CYCSP5, CYP8B1, LOC100422526, NFKB1, FRG1JP, PTPDC1,
UPK3B, CC2D1A, ENSG00000261645, PRND, ZNF833P, MIR6715B, TNIP1, PSMG2, AF121898.1, MIR490, ENSG00000282995, ENSG00000213089, MCM8-AS1, DIP2C, ENSG00000255883, LOC105373757, UBE2V1P5, ENSG00000257164, ENSG00000268518, AC107220.1, OR5D13, NDUFC1, TUSC7, ENSG00000251273, WFDC6,
AC011445.2, COPS3, ENSG00000279730, AL021408.1, AL136317.2, AC005562.1, PRR12, ZHX1, MYL6B, POMK, AL445228.1, CDCA3, CLCN1, ENSG00000279295, MIR1249, AL513327.3, MIR4742, WDFY3, RNU7-134P, ENSG00000235298, LOC105375483, OR4S1, CTSZ, ZP2, HAUS3,
LURAP1, FGB, TBX5-AS1, URAHP, NWD1, CT75, CDCA7P1, BAMBI, RBM48, CCT7P1, ENSG00000238287, MIR1271, RNU6-659P, ENTPD8, RNU6-1243P, RN7SL592P, CARNS1, ENSG00000279138, ENSG00000223039, ENSG00000261717, BNIP3P44, PRR15, ENSG00000215893, KIR3DL1, SYNM,
SAMD3, HIPK2, ENSG00000212541, LINC01572, BTC, MARCHF10-AS1, AC007228.2, IMPDH2, UTP20, LOC100421400, ENSG00000216657, THAP7, ENSG00000243058, HCN1, ENSG00000244743, MIR1289-2, ENSG00000278283, ENSG00000255139, SECISBP2L, HECW2, AP003900.1, NPFFR2, LINC00487, LOC105373525, DEFB119,
RNU6-603P, MBD3, RNA5SP55, ENSG00000260338, FLNB-AS1, ITGAD, LINC02471, LINC02912, ENSG00000280379, ENSG00000259839, KDM5A, MIR215, BTF3P14, AP005210.1, ALOX5AP, AC022034.4, ENSG00000242735, AL390061.1, CHIC1, LINC02791, RNF115, RNA5SP404, ENSG00000236044, NUDT14, ZNF689,
CFAP73, ASS1, ENSG00000253198, ENSG00000253945, SNX18, MTMR9, ENSG00000237415, RNU6-919P, RPL23AP16, ENSG00000275948, FBXO3, AL450003.1, AC068790.4, ENSG00000213877, ARMH4, AC087897.2, LINC02210-CRHR1, PCOLCE-AS1, RNU7-13P, ENSG00000259144, FBXO17, ENSG00000262560, CPNE1, C1orf94, LOC105372753,
AC008569.2, LOC124900330, SLC9D1, EXO1, AC007038.2, TAS2R19, BEX1, DUSP22, CPLANE2, LINC02949, ENSG00000254722, AC124312.5, GATA6, ARSJ, RNVU1-2, ENSG00000258764, FAM199X, ENSG00000253385, ENSG00000282804, AL358473.1, ENSG00000283023, ENSG00000250068, SMC2, PPP1R3B, ENSG00000256892,
ARRDC3-AS1, RNF20, ENSG00000236869, TEPSIN, PIM1, RNA5SP50, NAALADL1, EPS15-AS1, ENSG00000250114, ADH4, ENSG00000227813, ARHGAP45, LINC01649, CLPB, TUBAP10, MTF1, SMYD3-AS1, LOC124902769, MIR6130, RNU6-1024P, H4C16, GPATCH1, FBXL19, RNU6-755P, AC005393.1,
AC090826.2, ENSG00000259555, AP003501.1, INPPL1, MIR4277, ENSG00000281873, NEPRO-AS1, IQUB, ENSG00000279584, ACSL3, RN7SL704P, MAP1LC3C, HAUS8, SPEF2, FNDC3A, PDK1, ARHGEF3, HBA1, AC009498.1, PAXBP1, SLC71A2, ENSG00000267745, LOC124902803, AL358790.1, NUBP1,
AVL9, SCGN, SRC, CSN3, LINC02202, RNU6-1339P, ENSG00000266153, MYH1, ZCWPW1, DEPDC1, UBLCP1, RNF227, IL36RN, LOC124900319, NEMP2-DT, AC120042.1, ENSG00000283582, KIAA1549L, GPX3, RNU6-1314P, AC017071.1, LOC124900916, PKD2L2, ENSG00000280217, BMS1P4,
MIR153-1, NIPAL1, AC005549.1, ATXN10, ARHGEF2, ENSG00000279825, NEUROG2, ENSG00000271064, SEPTIN4-AS1, GNRHR, RNA5SP528, LOC101928994, FEZF1, ENSG00000248958, RBMY2JP, ENSG00000279692, RAB11FIP3, RAB44, RNU6-952P, CTF1, CORO1CP1, PCYOX1L, CALCP, ENSG00000277876, NRP1,
MIR584, DCAF6, AC012081.1, RNA5SP335, ID1, BRD7P2, AC034102.8, ENSG00000224735, ENSG00000275461, ENSG00000262791, ENSG00000265630, LINGO1-AS3, TNPO1P1, METTL4, ATAT1, ENSG00000272933, AC013286.1, ASB15, RNU6-878P, AC010328.1, CDC42BPA, HOATZ, OR2A25, FAM238A, G2E3,
COTL1, GLTPD2, MIR3671, ADGB, SALL3, SORBS1, ENSG00000283269, AC087386.1, ENSG00000270204, GPD2, ENSG00000258952, NPC1, PDE4DIPP6, SLC8A3, CCL16, RAD51B, MIR4725, ENSG00000268711, AC137590.1, CBARP, RIMOC1, MIR6854, ENSG00000251435, SH3GLB2, RAP2C-AS1,
SRRM4, TMEM72, RPLP0P7, AL021368.1, ENSG00000235045, FFAR3, ENSG00000254079, CAPZA1, ATG7, MAST4, CD276, ITPRID1, ALDH1L1-AS1, CHP1P3, ENSG00000232185, TMUB2, APOA5, AC015726.1, ENSG00000256157, HSP90AA1, PCSK4, RN7SKP154, AC079610.2, NPY2R, FNTB,
AC020897.1, ENSG00000271644, AC009093.4, OR5M4P, ENSG00000259515, AC233992.3, EPS15, ENSG00000258284, RPL7P30, ENSG00000252550, ENSG00000170647, LRRC41, ENSG00000243328, CAPN5, OSMR, ASB4, RN7SL464P, ENSG00000257900, PDZD4, ENSG00000255518, EEF1B2, RN7SKP43, IGF1, LINC01817, DNAJC12,
LOC124900306, LYPD5, CMTM8, GAL3ST3, VEPH1, DCDC1, ENSG00000267486, RBM41, TMEM53, FAM89A, YTHDF1, CDC20, Z93930.3, MIR1263, ENSG00000233565, AL360181.4, MIR4795, AC127496.5, SLC38A4-AS1, RN7SKP178, PHLDA3, RPL37P15, CEBPZ, NKILA, MAP10,
CD46, AKT2, SLC7A10, SNORD28B, ENSG00000272523, DDX11-AS1, AC003988.1, ENSG00000274414, CSPG4, LOH12CR2, FAM53A, RNA5SP191, ENSG00000236936, PKP2, PEA15-AS1, SYNC, KIF13B, ENSG00000279658, AC084879.2, ENSG00000253817, ENSG00000255296, OR7E23P, PHKG1, ENSG00000226853, ENSG00000226486,
MRPL24, OSBPL9P5, ENSG00000270382, ASPA, MOCOS, IGHV5-51, ENSG00000279039, ENSG00000241456, TINAG, ENSG00000235748, ARHGAP44, CA10, RPS2, R3HDM2, ENSG00000275980, RNF217, ENSG00000225105, CEBPZOS, GLYATL1P1, SLC71A3P, TMEM88, RN7SL68P, TMEM95, CIMAP1C, AC067747.1,
MIR3181, SLC25A31, GALE, ENSG00000225742, COX7A2L, ENSG00000253784, ENSG00000280416, RN7SK, IL2RB, LINC01558, ZDHHC24, KLHL12, ENSG00000279599, ZBBX, ENSG00000233440, ACSS3, RPS14P10, MYG1, AL138916.2, ENSG00000256500, PREX2, ENSG00000237729, RNU6-121P, ENSG00000249828, PPM1K,
MATN1-AS1, AC026358.1, CCT5, GUSB, RCC2-AS1, ENSG00000226466, TRMT10A, ESRRB, RPL7AP34, ENSG00000258752, ENSG00000280958, GSK3A, ATAD3B, ENSG00000248461, MRTFA, ENSG00000214888, LDB3, ENSG00000266050, ENSG00000236411, IL12RB1, CDC42SE2, RNU4-89P, ENSG00000248564, LOC105373390, CCM2L,
ENSG00000231398, ENSG00000205794, SLC1A5, ACTG1P25, OR11A1, MIR5692A1, ENSG00000233937, LOC105370061, IGLV3-12, HSD17B7, AC008115.2, ENSG00000250740, IGSF3, MTRES1, MIR4451, ENSG00000250243, TIFA, AL109614.1, ENSG00000232879, UNC45A, SNF8, AL606468.1, WDR81, SULT1E1, NFS1,
ZGRF1, MAPK13, ENSG00000280671, ADAM10, ENSG00000267101, CCDC9, PLPP2, PGAM1P5, XKR6, CABP2, CST9, IPO9, DPYS, AC112721.2, ENSG00000259686, MTND5P11, COQ4, OR51A4, LOC101929657, LINC02961, AL592309.2, AL136115.2, FAM111A, ENSG00000283663, ENSG00000214881,
CHMP3-AS1, PDE6G, RNU6-111P, AL445493.2, ENC1, UBE2U, SUMO3, RNU6ATAC13P, LINC02388, DNAAF4-CCPG1, LOC101927410, ENSG00000235525, ENSG00000243568, CR1L, ENSG00000255093, DVL1, AC010198.1, AC003009.1, RN7SL820P, MEF2D, AGAP4, AC131902.1, EFNA3, EIF3E, AC009542.1,
AC107021.1, ENSG00000227663, FABP5P13, MIB2, BCKDK, ENSG00000227028, RETREG3, RNU6-554P, SMYD5, MIR491, ENSG00000233928, ENSG00000241572, SLITRK3, MIR4696, PDZRN3-AS1, IGHV3-25, TXK, HERC4, ROM1, LOC101928266, TUBB8P8, CATSPERB, ENSG00000275231, ENSG00000230192, ACTR3-AS1,
RNU6-380P, NIM1K, ENSG00000237163, LOC102723838, AC092132.1, RPS26P46, ENSG00000283472, ATXN7, AC005999.1, ENSG00000112541, PCYT2, LINC01940, RIOX2, FAM157D, LOC124900396, LINC01281, VSIG8, AC119677.1, DEPTOR, TMEM240, POLI, PPIAP51, AL138831.1, ERI1, SMARCA1,
THRA, LRG1, ENSG00000267599, AC007950.1, AL049748.1, GON4L, RNU6-692P, ENSG00000255326, AC079760.1, KIR2DL4, LCP1, CYP4F22, OTOF, ENSG00000271784, ENSG00000253224, SUDS3, DNAJC5G, SPOCK2, DIABLO, C4orf36, OSTCP1, AC026979.3, PCDHAC2, RAD9B, SFTPC,
GBA3, PHF1, AC092447.4, MOSPD1, RPS3AP5, PSME2, AC018653.1, ENSG00000224251, RNU4-68P, IFT140, ENSG00000254447, ZBTB45, RNU6-514P, ENSG00000283583, CHPF2, R3HDM2-DT, LINC02873, ENSG00000226510, H1-9P, NOPCHAP1, AL023284.4, AC008897.2, CETN3, DIRAS3, ENSG00000279862,
RNU6-889P, LNP1, SLC15A2, TAFA5, PLSCR1, ENSG00000225720, ENSG00000279937, CBR3, AC138904.3, SERPINB5, AC004908.2, NINJ2, ENSG00000235993, PMS2CL, LINC02569, BEND7, ENSG00000248911, ENSG00000249238, RNU6-1039P, LINC01014, LOC100422317, HEATR3, ENSG00000252045, ATP6V1C2, LINC02356,
AC006033.2, AC093496.1, HECTD4, SLC35B2, ENSG00000258073, AC027807.2, TNNC1, ENSG00000224339, RNU6-81P, FGFR1OP2, ZNF581, DTX1, AC093334.1, ENSG00000214009, ENSG00000257718, AC008840.1, AC145207.6, AC025178.1, RNU6-60P, COMMD4, AC010761.1, MECOM, ENSG00000229754, ELAVL2, ENSG00000261522,
DBX1, LINC02421, DPPA4, AC124016.2, ENSG00000237308, AC016877.3, BACC1, SFTPD, ZNF879, RNU6-1260P, C18orf63, RNU6-1328P, ENSG00000230757, STK32A, ENSG00000227195, AC108488.2, LOC124900463, ENSG00000250562, NDUFA13, MTND1P15, AC024270.2, LRRC23, ASAP1-IT2, AC087276.1, LINC02984,
SLITRK4, ENSG00000279537, AC019209.1, PFKP, ENSG00000280168, DNASE2, LOC101927131, RPS16P6, ENSG00000279660, MIR3116-1, FGF7P3, ENSG00000251516, ATP5IF1, ENSG00000256056, CA8, SLC60A2P1, MIR548J, USP18, ENSG00000249776, LOC102723305, RTP4, ZCCHC10, ENSG00000279683, ENSG00000214843, AP001893.1,
LARP7P1, AOC4P, AL139317.1, SLC12A8, RNA5SP393, AL360157.1, AC012366.1, LOC100421646, ST7-AS1, SREK1, AL139412.1, MIR6769B, ERCC6L2, SERTAD3, UQCC3, RNU4-82P, TNKS2-DT, DNAI4, RNA5SP130, RGS1, BRWD1, IRAK4, LILRB3, LOC100421141, MIR548E,
PRDM16-DT, ENSG00000270136, ENSG00000214297, SCTR, ZNF627, LOC101927159, AC018716.1, WDHD1, ZKSCAN5, ENSG00000278868, MTND4P16, NINJ2-AS1, ENSG00000250677, CES1, MIR4289, ENSG00000217447, NLRP7, ENSG00000270516, ENSG00000280571, MIR4677, ENSG00000197815, ENSG00000276048, AL031963.1, SLC46A1, OR2F2,
MIR3155A, MIR921, SFT2D3, ENSG00000228380, AC004637.1, CLDND1, ENSG00000244086, MIR3131, SNAP25, AP001062.1, ENSG00000254791, SUN3, ENSG00000280222, RNU6-937P, RNU6-266P, LUM, ENSG00000270614, C1orf220, ENSG00000283525, MIR125B2, MIOX, FAM120C, AC078850.2, RGS6, ENSG00000226747,
OR10X1, ENSG00000235312, CYKILR, PAWRP1, ENSG00000226827, ENSG00000230067, DMTF1, RPL26P8, HMGB3P25, LRP1-AS, MVB12A, AC092620.2, ENSG00000238123, SNORD63, USP40, MLLT10, KCNJ8, SNORD31B, MIR124-2HG, EEA1, ENSG00000278587, ENSG00000227352, USP10, ENSG00000282728, HSD11B1L,
AL442128.2, HMGB2, ENSG00000176510, MTFR1L, RNU6-333P, AL122125.1, AL358781.1, AP002761.4, DMAC2L, APOL3, LOC124904917, SLC1A6, ACP2, CIDEA, RHCE, RNU6-956P, ENSG00000279874, LINC02844, ENSG00000232830, RPS3AP7, RNU6-62P, RPL34P31, ENSG00000213486, RPL17P3, ENSG00000283485,
SLC16A14P1, ATP2B1-AS1, ENSG00000283557, ENSG00000225292, PRR27, LINC03227, LINC02312, P3H2, SMAD2, TUBB8P7, PHKB, AC105105.2, KLK9, AC025265.3, RPS3AP49, CNTN4, RNU6-188P, TTC28-AS1, MYO3A, ENSG00000260576, PPP1R27, LINC01567, PSMB7, SERPINC1, LOC124900470,
RABGEF1P1, TEKTIP1, ENSG00000279809, PLIN2, C5AR2, KRT8P32, RN7SKP37, SHTN1, ENSG00000251148, LOC100967223, RPS15AP12, PIGY, TNFSF10, FABP3, MKRN1, RN7SKP258, NEK2-DT, AC068205.2, ENSG00000255198, MED7, RNA5SP156, CSGALNACT1-AS1, CACNA2D1-AS1, RNU6-1222P, ENSG00000279183,
SCARF1, RPL34P7, H2BC17, ENSG00000254272, ROBO2, ADAMTS15, SPN, RPS12P17, ENSG00000222736, IL6, LINC01224, ZNF597, ENSG00000253047, TICRR, AL136131.3, ECHDC3, LOC101927692, BCAN, LINC00996, ENSG00000235308, IGSF21, OR9A3P, MAP1A, PLXNC1-AS1, SFR1,
ENSG00000235483, MTCO1P38, ACTN2, ENSG00000270689, CALM2, RNU6-1196P, PEX6, ENSG00000255544, ENSG00000252410, TIPE3, ARHGEF2-AS1, LINC01819, RARA-AS1, AC024337.2, ENSG00000234927, AC137630.2, CENPX, PIK3R3, CYP4X1, RN7SKP3, ABCC8, REC8, KRT73-AS1, ENSG00000235010, RNU6-1319P,
ENAHP1, RNA5SP474, YJEFN3, SLC26A9, MEGF10, PLEKHD1, RNU6-1228P, SFMBT1, PARG, CYP4A43P, MIR6853, GRK7, MIR6856, AC138331.1, TDRD3, PPIAP83, PITX1, AC007527.1, ENSG00000213558, ENSG00000276298, TMEM120A, ENSG00000213178, PCBP3, TRAJ60, ENSG00000258404,
AC073508.3, AC073575.1, C16orf90, TMEM175, SLC6A14, ENSG00000224321, ENSG00000232786, KANK2, ENSG00000235756, ANKRD30A, ENSG00000244183, ENSG00000229036, AGBL5, ENSG00000230258, ENSG00000276609, ENSG00000282718, CTSLP3, TRCR1, ZFP91P1, EYA1, ENSG00000253228, SLC30A1, ENSG00000234575, SNORD97, LINC01933,
ENSG00000232630, ENSG00000251682, LPAR4, PPP1R12A-AS1, ENSG00000269945, HEIH, ENSG00000259231, PAEPP1, MIR365BHG, ENSG00000249950, ZNF268, UBXN7, ENSG00000240535, TMEM134, RANGAP1, EMC2, PNLIPRP3, PARP12, OR4G4P, NDUFB8P1, MIR103B2, LOC100422633, RGS16, ENSG00000252409, PLCG1,
ENSG00000250391, PTP4A1, ZNF804B, CXADR, TTLL13, AFF4, MACROD2, RN7SL164P, GPX2, TIPRL, ENSG00000275688, CLCNKA, ENSG00000234297, RNU5E-6P, ENSG00000253217, SIGLEC11, ENSG00000258044, ENSG00000260005, HNRNPA2B1, IGHV3-16, PHLDA1-AS1, RLBP1, ELK1, ARC, KLHL25,
MIR4776-2, LOC101928782, AC093512.1, KLF1, TRAV6, DYNLT2, XPNPEP1, ENSG00000268279, FOXC2, LOC100419700, MTATP6P31, ENSG00000219682, WDR64, AP1M1, ENSG00000251438, ENSG00000267582, AC010201.1, ENSG00000273701, SUPT7L, RPL21P123, LINC00559, DGKH, TAAR5, AC005550.1, TAS2R60,
ZNF114, PHF21A, ENSG00000188365, RN7SL329P, ZNF853, JTBP1, LOC101927879, DNAH17, AC092279.1, ENSG00000199927, ENSG00000238041, ENSG00000273433, GSTM3, C17orf67, AC090589.3, HESX1, AC012676.1, LINC00612, ENSG00000225858, MIR196A2, MIR876, ARHGEF4, ENSG00000261127, RN7SKP190, AC007529.1,
AC069120.1, COX6CP18, SRGAP3-AS2, MIR6514, KRT78, KIF24, ENSG00000226964, NUDT17, MBD6, AC006547.3, LOC105371574, KRT75, AFDN, SCARNA1, CORO1B, Z97989.1, LOC105370829, PTPRJ, LRFN4, RNU6ATAC40P, EXOSC7, ENSG00000283156, AL031709.1, AC015911.3, AL117336.1,
ENSG00000227790, PFKFB3-AS1, GRID2, UBE2J1, EDNRB, PDPN, ENSG00000271890, BBOX1-AS1, AL035415.1, TMEM170A, OR1X5P, COPZ2, ADGRE3, TNS1, RN7SL419P, ENSG00000223621, ENSG00000215492, RPL7L1, FCN3, SPATA6, ZPBP, UBE2D2, ENSG00000229792, ENSG00000263749, MRPL45,
AL591770.1, MMADHC, ENSG00000216621, ENSG00000261760, ENSG00000235879, P4HA3, CFAP69, SCAND3-AS1, FANCD2, LINC01581, SPRED2, AC003681.1, HADHA, TNNT1, TMT1B, EDN3, TMEM150C, PPM1F, AP003068.1, AC009387.1, AGAP1, PRKG2-AS1, R3HDML-AS1, LINC00706, ENSG00000275339,
ENSG00000253874, ENSG00000271677, ENSG00000258893, AC004817.3, PPIAP88, ADAM9, ENSG00000237082, KCNJ2, ENSG00000231888, ENSG00000251508, TSPAN15, AC092376.2, PYGL, SLC16A6, AC131159.2, UBN2, RNU6-1042P, MIATNB, ENSG00000279264, ENSG00000229388, ENSG00000185168, HAX1, AL049794.2, AL161729.1, P2RX4,
TMCO6, ENSG00000273184, HBEGF, NR2E3, RNFT1-DT, DOT1L-AS1, FADS2, MRPL20-AS1, NEMF, CREBZF, HOXC9, ENSG00000280435, RFKP6, MIR3680-1, ZBTB41, AFM, SSBP2, ENSG00000256407, CDH13, STAMBP, RPL7P9, MIR4302, ENSG00000228111, VBP1, POLG-DT,
IL33R, BTNL3, MIR941-2, ZNF852, ENSG00000259347, ENSG00000258591, ENSG00000224778, ENSG00000256262, RPL8P4, LOC124904671, ENSG00000270347, RPS27L, PEX2, AC079793.1, PRKAB1-AS1, RABGAP1L-DT, ENSG00000271100, RNU6-629P, SCAMP5, ENSG00000270275, MUC12, FLT1P1, ENSG00000251363, P2RX5, LGR4-AS1,
ENSG00000211829, AC018362.2, ZNF697, MIR3677, RNU6-768P, RNF26, ADAMTSL1, SH3TC2-DT, ENSG00000270598, FXYD6-AS1, ENSG00000246316, BEND4, ENSG00000259490, KLRF1, AC011933.4, TRIM11-AS1, SLC2A8, REST, IDUA, ENSG00000280836, CD3G, MROH5, LOC105372710, TCF7L2, ERBB4,
STXBP1, ZNF837, ENSG00000283381, TRAV13-1, VPS51P15, POU5F1B, MYH6, ENSG00000233860, TRIM43B, RPS12P15, MIR185, SPATA1, ENSG00000226945, ENSG00000258689, ENSG00000279196, ENSG00000236056, CCNB2P1, LINC02029, ENSG00000275785, ENSG00000271013, SHKBP1, NOA1, RPL23AP8, ENSG00000281472, RASSF3,
SCN9A, OR6X1, AC006947.1, SLC14A1, MYMK, PLK1, AP005432.1, KRTAP19-4, AC097658.2, ERVW-1, ENSG00000251778, AC137735.1, ENSG00000260186, STT3A, LOC105374769, ENSG00000249881, GOLGA3, AL590787.1, ENSG00000234174, OR5D17P, ZNF726, ACVR2B-AS1, LINC02931, CLTRN, B9D2,
PLD5, CCDC92B, PLEKHO1, AGPAT2, SLC35F2, ENSG00000259433, ENSG00000241573, RNU1-65P, KRT18P26, ZNF660, ZNF763, RPS20, EDA2R, DENND2B, RNA5SP170, SH2B1, ENSG00000260682, ENSG00000240755, FASTK, ZSCAN29, FBXL18, UPRT, MIR4518, LINC02265, ZBTB26,
ENSG00000159712, RAB2A, ENSG00000279459, AC011374.1, ENSG00000235930, LOXL1, WFDC8, AC079610.1, LINC01827, HM13-AS1, AC233728.1, ZSCAN22, NKX6-2, PMPCB, MIR6720, ENSG00000242272, BCL11B, H2BC26, LINC01391, ENSG00000259424, RXFP3, C14orf39, RN7SL517P, RB1-DT, PRKCG,
SMC4, ENSG00000188280, DPYSL2, LOC100129734, ALDH16A1, ALK, EIF3F, ENSG00000256030, ZNF267, ALKBH7, RAB11B-AS1, CASP7, TRAF3IP2-AS1, LINC00385, ZNF609, C16orf89, TRIM29, LINC02882, AC055758.1, LRRC8C-DT, IGLV11-55, FAM240C, C2orf42, TTC19, AC126177.2,
AL121944.1, MAPRE2, SCNN1G, RNA5SP236, ENSG00000230124, CDC23, LLGL2, NHEJ1, SPOUT1, RPS17P11, KCTD19, CRIM1, AC007496.2, ENSG00000237004, ENSG00000237801, ATM, ZFP57, RN7SL574P, ENSG00000230671, HMGN3, CAP2P1, LOC105375826, NOTCH3, LINC01563, CCL23,
EPHA6, ENSG00000260778, SDS, CERKL, AF067845.5, ENSG00000234159, RNASE10, AL133445.2, CD22, ASTILCS, OR2L13, AC124069.1, DNMBP-AS1, MIR8056, ENSG00000162699, GOT2P7, ENSG00000275029, MIR155HG, RNU6-1298P, LINC01271, ENSG00000213033, ENSG00000267744, ENSG00000274930, LOC112268431, AKIP1,
ENSG00000235629, LOC124900469, AL078645.1, KILH, HHLA1, ENSG00000278965, FHL1P1, ENSG00000270301, ENSG00000219693, PNPLA4, APBB2, AC110800.1, ENSG00000250956, RNU6-1034P, RUSC1-AS1, ENSG00000258806, MIR6759, TTLL12, AC011939.2, MXRA7, C19orf44, AC011483.1, MIR365A, SH2D7, AC112493.1,
SAT1-DT, ENSG00000236439, ENSG00000270701, PDE5A, TTC31, CYP2C60P, CARTPT, ENSG00000218475, LOC124900500, POLR1A, OR10AG1, RPS3AP9, EIF5A2, KCNJ6, CTSH, ENSG00000247853, NCK2, CCDC33-AS1, CDC42P1, FMC1, ENSG00000258074, RNU6-260P, COPRS, NKX2-8, ENSG00000280353,
RNU6-652P, MIR3611, CNST, POU2AF1, MINDY3, ZNF605, RNU6-53P, ACVRL1, SLURP1, AC004217.1, PCDHGA5, RPL14P6, FDXR, LOC101926956, SNAPC5, HSPA8P13, LINC02325, AC005520.5, RPL27P1, MIR518D, AL512656.1, ENSG00000263219, ANKRD65, ADGRL3, LINC01235,
SPRR2D, ENSG00000237990, LOC100422614, ENSG00000255364, GRHL2-DT, AC147067.2, RPL37P5, FGF1, AC078828.1, TRAV22, AAMP, ENSG00000236136, NUDC, RBMS3-AS2, RPL23AP92, AC092155.1, RPL17P11, BHLHA15, HAS2-AS1, SPATA18, AC055720.2, ENSG00000244556, AC008808.2, RN7SL384P, GPD1,
SLCO2B1, MAP2K5-DT, ENSG00000280603, ENSG00000229086, LIPF, ENSG00000276675, LINC03121, ZRANB3, ING4, ENSG00000279221, CMTM1, PGLS, INTS6-AS1, RBM5-AS1, DLST, MIR5690, PLSCR2, LINC02470, PPP1R42, RNU6-782P, TIGD1, AC008883.1, LOC124900283, SETD9, AC009478.1,
MIR181A1, ERMAP, ENSG00000231793, TNIP2, HSDL1, LINC02262, LINC03016, HLA-DRA, RPL39L, EBPL, MTCO1P29, URM1, ENSG00000215448, MIR4791, RN7SKP270, SEC14L3, FASTKD3, GRK3-AS1, SFTPB, SPAM1, FAM9C, AC022634.2, MTNR1A, LIMCH1, RBCK1,
PLEKHF2, ENSG00000229457, QRFP, AC024257.1, ADAMTS4, ACOT12, MIR578, RYR1, ENSG00000217330, DYSF, THAP1, YES1, CD38, GBP1P1, ENSG00000232518, LOC124906348, MT-ND3, OR5BR1P, TAS1R3, AC138761.4, ENSG00000260702, CRAT37, ACSS1, RNA5SP463, KIAA1217,
SLC27A5, PRAMEF31P, OR5AP1P, CFDP1, ZSCAN23, MEX3A, ANKRD16, LOC100421087, VSX2, ENSG00000235501, CD36, ENSG00000253779, ACTL6B, AC113361.1, FAM87A, CD300LG, MIR644A, BCL2L12, ZNF283, ETS1-AS1, CDC14A, MIR7159, VKORC1L1, PDZD8, UGT2B4,
ENSG00000213228, GDF6, RNU6-769P, LOC100421385, AC068672.1, GPR173, AC026368.1, ANAPC5, ENSG00000279429, KLF3, AC084291.1, ENSG00000232065, LOC124905174, ENSG00000255968, CPB2-AS1, CCM2, AC067750.1, ZDHHC20P2, ENSG00000280194, PRDM1, PCDH10-DT, TLL2, ENSG00000258935, AC008764.2, DENND4B,
AC005746.1, TMEM80, ZC3H7A, ENSG00000271232, ENSG00000235743, AC009054.1, AGGF1P9, DACT3, CCSER2, CCDC59, ENSG00000253204, CD300LF, TOP2A, FGF12, ENSG00000233318, ENSG00000271025, RN7SL208P, ENSG00000235955, FOXD3-AS1, ENSG00000280057, B4GALNT2, ENSG00000280312, LINC00445, TRMO, TMC5,
ENSG00000268870, AL357833.1, ZNF704, ENSG00000204352, SCAND1, SNORD114-22, LOC124903421, TNRC6A, BMS1P1, AL080316.1, LOC100130018, ROBO3, MTCO3P46, ENSG00000224826, ENSG00000201395, RERG, CYREN, MIR4715, AC079684.1, KIF26B-AS1, HSPA8P15, ITM2C, RNU5E-9P, AL354984.2, ENSG00000223470,
AC022511.1, MTND6P4, LOC400748, ENSG00000225183, ENSG00000254623, AP001341.1, PUM1, RN7SL712P, LCORL, CRISPLD2, LINC01629, RPL31P63, RNU6-1324P, TMEM120B, SNORD49A, MIR4488, KCNK13, BIVM, SLC22A2, CYP4A27P, CDK5RAP3, AC012615.1, MIR3666, ENSG00000265031, AL359397.2,
RNU6-565P, AL356133.2, BRAFP1, MTUS1-DT, TRAJ49, GPR35, OR51F3P, RAB3IL1, LINC00525, AC099329.2, EEF2KMT, TRD-AS1, ERCC5, TRDD2, KSR2, ENSG00000257198, LOC124904812, RNU4-76P, RNA5SP21, TXNIP, NACAP10, POU4F1, KIFC3, VPS18, CLRN3,
CDKN1C, ENSG00000227121, ENSG00000253623, PAPPA2, SLC6A12-AS1, RNU7-65P, ITGB1-DT, AC068057.1, AL139354.1, SCG2, MRPL44, EFHC1, LNCATV, ZNF83, ENSG00000273270, FECH, EFTUD2, ENSG00000270982, RAB11AP2, SMG9, RAC1P7, ENSG00000254984, ROBO4, FCER1A, RNFT1,
CXCL9, SLX9, EIF2AK2, SULF1, TTC21B, ENSG00000271138, HMGB3, RPL21P102, LOC124900323, STAM, ZNF175, ENSG00000226745, ITPR1-DT, CFAP58, AL592464.2, ENSG00000266445, ADRB2, SNX27, ENSG00000255921, AC016907.2, CD40, TTC21A, KRTAP10-1, CYP27C1, GATD1-DT,
IGHV1-18, SRF, SP100, TBX6, ENSG00000236318, SEMA4C, ENSG00000258805, RPL36P20, ENSG00000204709, LINC01101, NCKAP5L, ENSG00000259195, BX539320.1, TIAF1, ENSG00000255502, ENSG00000249203, CDPF1, PDHA2, AC064805.1, ENSG00000231922, B4GALNT1, ENSG00000228704, PRELID1P7, HNRNPCP7, LINC03014,
MAP1S, ENSG00000215567, WSCD1, LOC124903099, EPS15L1, AC005726.2, ENSG00000233713, PHB2, STAG3, TMEM121, AP000857.2, ENSG00000233934, CTAGE3P, MTA1, MIR499A, DNAJC21, ENSG00000235115, ENSG00000276771, ENSG00000278863, ID2-AS1, SPATS2, SKP2, TMEM168, ENSG00000224521, TRIM60P3Y,
ENSG00000279852, TRIM66, ENSG00000269274, ENSG00000282922, OR7E99P, RNA5SP456, AC243585.1, SLC52A2, MIR4540, AL031668.1, LOC124900454, ENSG00000224161, LINC02944, LINC00520, LOC102724710, ENSG00000248986, YARS2, NAPB, C1DP5, CSGALNACT2, RB1CC1, LDB2, ENSG00000253362, RNU6-386P, AC100810.3,
RPL36AP29, RN7SKP24, LINC00836, PLXDC2, LOC101927608, BLID, ENSG00000177197, COL2A1, ZNF813, ENSG00000214533, FGF17, SNRPF, GTF2IP1, SMIM31, RNU6-957P, PSMD6-AS2, KRT18P64, SERPINA11, GJC1, LINC01758, RNU6-574P, RN7SL37P, RPL36AP1, KLB, AF129075.2,
CCDC61, MOB1B, ARHGEF25, RN7SL240P, KRT39, RNU6-775P, ZNF280D, AC117430.1, ENSG00000257507, AC087399.1, ENSG00000225670, LINC01404, NSF, CD300C, AC128707.1, DCAF4, CHRDL2, RNU6-13P, ENSG00000221961, ENSG00000239263, ENSG00000205716, JAKMIP2, JAZF1, ASXL3, ENSG00000203804,
EVI5, LOC124900183, ENSG00000260766, ADAMDEC1, LINC02507, ENSG00000255872, ENSG00000264058, FCRL4P1, ENSG00000235549, ENSG00000250115, AL136131.2, RPS15AP22, SLC26A3, AC110769.1, ENSG00000250258, ENSG00000271608, B4GALT3, CARHSP1, RNU6-486P, NXF4, GJB4, DCTN6, FLT4, LINC00682, LMNB2,
ENSG00000235411, AC110048.2, GRIP2, AP000697.1, AC013564.1, ASB16, ENSG00000258504, AC097359.3, SKIL, LINC01362, ENSG00000279305, FER1L5, RNA5SP498, ENSG00000237964, AC004522.3, ENSG00000226394, ENSG00000251591, KRABD1-AS1, ENSG00000132204, LINC00491, UFSP1, LOC124904631, AL133304.3, ENSG00000259900, RTL3,
AL121761.1, MORN5, PTTG1, ZNF284, MTFR2, PLD2, RN7SKP127, LOC124900256, FNBP1L, IGHVII-65-1, ENSG00000259196, GEMIN5, AC105031.2, LCA5, ENSG00000279367, AC009090.3, CHL1-AS1, VN1R99P, PARGP1, ADAM8, MYOM3, RNU6-672P, LOC124900291, ENSG00000241350, ENSG00000236269,
RWDD1, ENSG00000277444, SNX18P27, OR10AH1P, LNCMB1, TMSB4XP4, RN7SL223P, ENSG00000229251, ENSG00000232783, MYH16, LOC124901582, LOC107985579, AC000403.1, RPS15AP23, AC005726.1, ENSG00000274934, BRD3OS, CYTH1, RNU6-137P, ZNF764, ENSG00000225727, RNU6-744P, AL365356.4, ENSG00000275163, ENSG00000248585,
FBXL19-AS1, ENSG00000222515, ERLN, MTND5P17, RN7SL832P, SELENOH, ENSG00000272752, AL451105.2, AC089984.1, AARS1, ENSG00000250761, ENSG00000228536, GPR4, AC079790.1, RN7SL12P, CDON, LINC01956, ENSG00000263300, MORC2-AS1, ALYREF, PDGFA, PPP1R3G, NCF4-AS1, LOC124905258, PLA2G2D,
TUNAR, BAZ1A-AS1, FKRP, ENSG00000271857, AL356130.2, SNORD113-6, AC000058.1, TENM4-AS1, BBS12, AC009283.1, IDNK, CCNB2, SEMA6A-AS2, MGAT4C, RN7SL718P, LINC01905, AADAT, GRAMD4, LOC124900450, MT-TF, CXorf58, P2RY2, AC114781.2, AL110292.1, SLC16A11,
ACADM, RTL8C, OR5G1P, CDC27, SLC6A13, MIR548F1, LINC01736, LINC01516, ENSG00000248275, EEF2K, ADORA3, RAP2CP1, POLE3, ZNF319, AC005005.3, FIGNL2-DT, MED16, LOC124904535, VCAN-AS1, PEBP1, F2RL2, FZD1, TRIDDENT, GS1-600G8.3, LOC100130602,
OTOP1, AC104794.2, ENSG00000259235, TRGV5, ENSG00000214041, ENSG00000276490, HMGB3P31, DCLK1, ENSG00000256310, ENPP6, DPYSL3, AC026780.2, AL157938.2, RNU6-412P, SLC6A17-AS1, BIRC5, RN7SL786P, ENSG00000198526, ENSG00000255115, KCNQ3, ENSG00000226779, AC106028.5, LAMA4, LOC105375268, ENSG00000227224,
RPF1, ARFGEF2, RN7SKP54, NEDD4, ENSG00000257355, AC090181.2, ENSG00000227015, OTUD5, HOXA6, FDXACB1, SDCBP2, REEP5, LINC01910, ENSG00000269012, GGA3, BPESC1, AL355075.2, AC068295.1, SCFD2, SLC60A2, BNIP3P1, EIF4E2P1, USP25, NKAIN2, TRNP1,
ENSG00000237099, AL136172.1, CNNM3, TRAJ42, SNORD63B, NDUFAB1P1, C20orf203, CD3E, HMGN1P17, RNU6-413P, ENSG00000261804, LOC100420127, RPS8P4, RNU6-1048P, TEKT1, EIF2A, NOL6, LINC02731, AC044839.3, AC104506.1, PLCE1, DOK5, ENSG00000270484, RNU6-183P, ITGA2B

Factor: AR (androgen receptor)
